Gene set: 172889-27-9 TTD 00000391
Species: Homo sapiens
Database: Enrichr library DSigDB
Set type: genes related to a drug: targets, kinase assay hits, perturbation signatures and literature links
Resource: http://tanlab.ucdenver.edu/DSigDB/DSigDBv1.0/

Genes (16):
- ABL1 (ABL proto-oncogene 1, non-receptor tyrosine kinase)
- ABL2 (ABL proto-oncogene 2, non-receptor tyrosine kinase)
- CRP (C-reactive protein)
- CYP1A2 (cytochrome P450 family 1 subfamily A member 2)
- CYP2C19 (cytochrome P450 family 2 subfamily C member 19)
- EPAS1 (endothelial PAS domain protein 1)
- HIF1A (hypoxia inducible factor 1 subunit alpha)
- LCK (LCK proto-oncogene, Src family tyrosine kinase)
- MDM2 (MDM2 proto-oncogene)
- MDM4 (MDM4 regulator of p53)
- NLRP3 (NLR family pyrin domain containing 3)
- PTK6 (protein tyrosine kinase 6)
- RIPK2 (receptor interacting serine/threonine kinase 2)
- SLK (STE20 like kinase)
- SRC (SRC proto-oncogene, non-receptor tyrosine kinase)
- TDP1 (tyrosyl-DNA phosphodiesterase 1)
